Set: OCUB-M
Species: Homo sapiens
Database: Harmonizome dataset GDSC Cell Line Gene Expression Profiles
Description: A immortal human mammary gland-derived cell line cell that has the characteristics: Same as OCUB-1, OCUB-F. Chromosome = pseudotetraploid. (Cell Line Ontology, CLO_0051609)
Set type: cell line
Association: gene-cell line associations by differential expression of gene across cell lines
Measurement: gene expression by microarray

High expression (255):
PSMD5 PDSS2 SPDEF TRIM3 SLC19A1 PYCR1 SSNA1 DCXR DHTKD1 PYCR3 PSME3 SNX3 CRISP3 DPM2 IRX5 ARFGAP2 NOL6 FN3KRP AKT1 SEC16A GFUS PAK4 FASN SF3B5 TAF11
TUBG1 MVK CYB561 SLC52A2 PUF60 MPHOSPH6 CBR3 PPFIA3 SEC63 SYNGR2 DOP1B FGFR4 TMEM109 FTSJ3 EIF2B4 MRPS11 KPNA1 SLC25A10 DNAJC17 ANAPC2 RECQL4 SCGB1D2 TMEM132A GNA11 PWP2
GOLGA2 MEA1 MAPKAP1 ACLY RPP40 HNRNPAB SCGB2A2 CDC6 NAAA DOLPP1 SCAMP4 MED24 PPP6C TRIM26 CASKIN2 MRPL12 GPAA1 NANS THOC2 PFKL AP1B1 BIRC5 LCT GARNL3 PTPA
NHERF1 VPS37C MTCH2 EIF2AK1 TBC1D9B MPP3 TCAP RWDD1 GPS1 TRPV6 NPLOC4 MRPS7 SUMO3 SCGB2A1 ZSCAN31 TEX261 ALDH3B2 SMPD2 TLE1 CASZ1 DUS1L COA3 IPPK PSMD3 GPR107
FOXM1 WIPF2 EXOSC4 USP5 KCTD2 VPS52 LIG3 ABCF1 SLC12A1 SESN1 YIPF1 RUSC1 TMED3 ASPSCR1 EIF4G1 STX17 RAB1B MAGEA1 ADCY6 LRRC31 SIDT1 RIMS2 STARD3 NCLN NFIC
SLC25A5 MAPK8IP2 GABRG3 RBM14 IFT122 ZC3H3 CD320 RARA COPE CRLF1 AR KRT9 CDR2L CDC42EP4 TECR SERHL ARHGAP1 GALNT6 AZGP1 SLC5A6 GNL1 TNK1 TACO1 SLC39A4 SLC38A12
PRLR SIRT7 PSMC5 TSEN34 CANT1 CRNKL1 PTGES2 CLPTM1 STX5 METTL13 SLC9A1 MEPCE PRCC CLDN8 MARCHF2 SLC25A44 HOXC10 TCF15 OTUB1 MYO19 MLX PCNT PART1 COQ4 PEX7
CFAP45 MLF2 ERBB2 NDUFA1 DDX23 HMG20B TIMM13 RHOB RAB5C METTL1 KAT2A FBXL6 EXOC7 PGAP3 TSLIG3A NDUFA9 PPIL2 TIMM10 BRINP3 SLC22A13 ABCF3 CHMP6 VPS37B INPP5J MXD3
DDX41 LSM3 LETM1 SERHL2 NLRP2 FBXL18 CASC3 WIZ NIPA2 MAP7 TGFB3 TAF6 PEG10 GCAT NABP2 NELFB GRWD1 RAC3 ALDH4A1 KLHL26 MCAM PRRG4 REXO4 IVD MORC4
MRPS12 ATP5PD PEX11A MTA1 LPCAT3 NOC2L MKS1 DRD5 GGT1 HDHD3 ISCA1 CCDC6 OAZ3 ZBTB35 LMAN2 GGCX CLTC F12 WDR62 PIK3C2G IMPDH1 PBX1 NINJ1 SORD NUDT1
NUDT3 KCNJ1 MICALL2 PIAS4 SPTBN2

Low expression (197):
CAPZA1, TPP2, OASL, UFL1, SKIC3, MGAT2, DPP6, PIM1, PNRC1, SPAG9, NFE2L3, CHST5, MARF1, CCR9, TFAP4, NPEPPS, BNIP3L, NPRL2, ATF1, SMCHD1, GLS, ERCC5, RASA1, UBE2D2, TTBK2,
FIP1L1, TIMP1, AKAP11, EIF1B, SH2B3, STAG2, MAP1LC3B, IRF1, RWDD3, UBE2B, IFI6, HRH4, DDIT3, SALL2, ADSS2, ATG14, SLC16A1, GSTM4, FNDC3A, ACSL4, STON1, SCCPDH, NNT, SMYD3, LYN,
AGPS, DNAJB9, MRPS18C, FBXL4, RAD17, FZD2, MAP3K12, SOX5, SEMA4G, GTF2B, GSTP1, TGDS, FLJ42627, PDE4D, OAS3, APOBEC3C, FTL, DIS3, SCD5, MNT, HLA-DRB1, SPOCK2, RPLP2, CPOX, TP63,
DCAKD, CDK5RAP3, TBXA2R, TGFBR3, PDIA6, SMAD5, GABARAPL2, TM4SF5, CUTC, BTF3, ACF, THAP9, SPOP, IFNA17, INPP4B, RSBN1, PMPCB, PYGL, PAX8, LAMTOR5, SMARCA1, IFIT1, COX11, TMED10, PTN,
RPS13, PMAIP1, BNC2, ECHDC1, HLA-DOB, MGC12488, ORC3, TSG101, PIKFYVE, EIF2AK2, CDH17, PIK3C3, ZDHHC13, CBL, CLEC4M, FMO2, H4C6, ZBTB18, THG1L, DPYD, SLC16A4, ATG5, EPPIN, TMEM41B, ERCC8,
OPRM1, ENTPD4, EIF3F, UPP1, IFNA10, ANK2, CBFB, HAO2, WRN, ZBTB25, BCAS3, MICAL1, SEC23A, ABCC1, PREP, GPATCH8, GPM6A, KIR3DX1, MRPS27, UPK3B, CELF2, SLC34A1, EXOG, SLC25A20, TNFRSF8,
RWDD2A, TIMM10B, RLBP1, RPS23, GTF2F2, TMCC2, ELK4, FEZ1, CLDND1, PJA2, MAN1A2, KLHDC2, MAP4K5, BMP2, ACTR10, ZFP64, CCR4, YIPF4, MOG, GIT2, BCAS4, TMEM158, ANKRA2, BNIP2, CEACAM1,
HNRNPA0, RNF123, GNRHR, UBE2L6, ME1, MEX3C, IGF2BP3, DMTN, PSIP1, PAPPA, CNOT1, MRPS22, TRMT13, PLPP1, SLC35F5, SAV1, TRIM68, SLC26A2, EFHC2, SLC67A1-AS, NUDT6, MYO15B
